HPO Gene-Disease Associations
Organism: Homo sapiens
Source: Harmonizome
Phenotype-causing gene mutations of human phenotypes from disease knowledgebases

## odontoma
The presence of an odontoma. (Human Phenotype Ontology, HP_0011068)
Genes: APC

## difficulty standing
Genes: CYP27B1, CYP2R1, SLC34A3, VDR

## delayed ossification of carpal bones
Ossification of carpal bones occurs later than age-adjusted norms. (Human Phenotype Ontology, HP_0001216)
Genes: HOXA13, IHH, MATN3, PIGV, RMRP, TRPV4

## lipoma
A benign, usually painless, well-circumscribed lipomatous tumor composed of adipose tissue. (Experimental Factor Ontology, EFO_0000759)
Genes: AKT1, ALX3, PIK3CA, PTEN, VANGL1

## prolonged qtc interval
Genes: KCNA5, MECP2, SNTA1

## arteriovenous fistulas of celiac and mesenteric vessels
Genes: ENG

## antinuclear antibody positivity
The presence of autoantibodies in the serum that react against nuclei or nuclear components. (Human Phenotype Ontology, HP_0003493)
Genes: CASP10, FAS, FASLG, MMP2, TREX1

## euthyroid hyperthyroxinemia
An abnormality of thyroid physiology (HP:0002926) characterized by increased levels of thyroxine without evidence of clinical thyroid disease. (Human Phenotype Ontology, HP_0008247)
Genes: DIO1

## silver-gray hair
Hypopigmented hair that appears silver-gray. (Human Phenotype Ontology, HP_0002218)
Genes: MLPH, MYO5A, RAB27A

## cartilaginous trachea
Genes: FGFR1, FGFR2

## bifid epiglottis
A midline anterior-posterior cleft of the epiglottis that involves at least two-thirds of the epiglottic leaf. It is a useful feature for clinical diagnosis because it appears to be very rare in syndromes other than Pallister-Hall-Syndrome and is also rare as an isolated malformation. (Human Phenotype Ontology, HP_0010564)
Genes: FOXE1, GLI3

## abnormality of the oligodendroglia
One of the three types of glia cells that, with the nerve cells, compose the central nervous system and are characterized by sheetlike processes that wrap around individual axons to form the myelin sheath of nerve fibers. (Human Phenotype Ontology, HP_0100706)
Genes: PLP1

## ovoid thoracolumbar vertebrae
Genes: GNS, HGSNAT, NAGLU, SGSH

## pain
An unpleasant sensation induced by noxious stimuli which are detected by NERVE ENDINGS of NOCICEPTIVE NEURONS. (Experimental Factor Ontology, EFO_0003843)
Genes: ATXN3, MFN2, SCN9A, TRPA1

## hypertonic dehydration
Genes: AQP2, AVPR2, SLC5A1, SPINK5

## periorbital hyperpigmentation
Increased pigmentation of the skin in the region surrounding the orbit of the eye. (Human Phenotype Ontology, HP_0001106)
Genes: EDA, EDAR

## mandibulofacial dysostosis
OMIM mapping confirmed by DO. [SN]. (Human Disease Ontology, DOID_2908)
Genes: EFTUD2, POLR1C

## dysmyelinating leukodystrophy
Genes: FA2H, SOX10

## endocardial fibroelastosis
An endocardium disease that is characterized by a thickening of the inmost lining of the heart chambers due to an increase in the amount of supporting connective tissue and elastic fibers. (Human Disease Ontology, DOID_12929)
Genes: ACTN2, CSRP3, GJA5, IDUA, SLC22A5, TAFAZZIN

## anarthria
A defect in the motor ability that enables speech. (Human Phenotype Ontology, HP_0002425)
Genes: ALS2, ATP13A2, FTL

## occasional neurofibromas
Neurofibromas present in a smaller number than usually seen in neurofibromatosis type 1. (Human Phenotype Ontology, HP_0009595)
Genes: NF2

## elbow ankylosis
Genes: DOK7, FGFR1, FGFR2, RAPSN, WNT7A

## hydranencephaly
Genes: FLVCR2, NDE1, PHGDH, TBX15

## urethral stricture
Genes: PLEC

## underdeveloped tragus
Decreased posterolateral protrusion of the tragus. (Human Phenotype Ontology, HP_0011272)
Genes: GLI2, KCTD1

## nevus flammeus of the forehead
Naevus flammeus localised in the skin of the forehead. (Human Phenotype Ontology, HP_0007413)
Genes: RBM8A

## otosclerosis
Formation of spongy bone in the labyrinth capsule which can progress toward the STAPES (stapedial fixation) or anteriorly toward the COCHLEA leading to conductive, sensorineural, or mixed HEARING LOSS. Several genes are associated with familial otosclerosis with varied clinical signs. (Experimental Factor Ontology, EFO_0004213)
Genes: COL1A1, COL1A2

## widow's peak
Frontal hairline with bilateral arcs to a low point in the midline of the forehead. (Human Phenotype Ontology, HP_0000349)
Genes: ALX3, EFNB1, FGD1, MID1

## bacterial endocarditis
A bacterial infection of the endocardium, the inner layer of the heart, which usually involves the heart valves. (Human Phenotype Ontology, HP_0006689)
Genes: PRKAR1A

## atlantoaxial instability
Abnormally increased movement at the junction between the first cervical (atlas) and the second cervical (axis) vertebrae as a result of either a bony or ligamentous anomaly. (Human Phenotype Ontology, HP_0003467)
Genes: DDR2, DYM, GATA1

